Organism: Macaca mulatta
Source: Gene Ontology annotations
Aspect: biological process
Evidence codes: IEA electronic annotation

Genes annotated directly (2):
- APPL2 (adaptor protein, phosphotyrosine interacting with PH domain and leucine zipper 2): involved in, IEA
- KDM2B (lysine demethylase 2B): involved in, IEA

Further genes annotated to more specific terms (4):
CNTFR, GDPD2, PTN, WNT5A

GO term: negative regulation of neural precursor cell proliferation
Any process that stops, prevents, or reduces the frequency, rate or extent of neural precursor cell proliferation.
Identifier: GO:2000178
Parent terms: is a negative regulation of cell population proliferation; is a regulation of neural precursor cell proliferation
Regulates: negatively regulates neural precursor cell proliferation
Child terms with annotated genes: negative regulation of neuroblast proliferation (1); negative regulation of oligodendrocyte progenitor proliferation (2); negative regulation of cell proliferation in midbrain (1)
